# NSC-117079

Organism: Homo sapiens
Source: DGIdb

Targets (5):
- CYP2C19 (cytochrome P450 family 2 subfamily C member 19): DTC
- HIF1A (hypoxia inducible factor 1 subunit alpha): DTC
- CYP1A2 (cytochrome P450 family 1 subfamily A member 2): DTC
- HSD17B10 (hydroxysteroid 17-beta dehydrogenase 10): DTC
- CYP2C9 (cytochrome P450 family 2 subfamily C member 9): DTC
